# Microtia, Hearing Impairment, and Cleft Palate

Organism: Rattus norvegicus
Source: Rat Genome Database disease ontology annotations
Evidence codes: ISO sequence orthology

Genes annotated directly (1):
- Hoxa2 (homeobox A2): ISO from OMIM; ISO from CTD PMID:24239177; ISO from ClinVar PMID:25741868

Identifier: DOID:9003920
Synonyms: BILATERAL MICROTIA-DEAFNESS-CLEFT PALATE SYNDROME; HOXA2-RELATED DISORDER
Parent terms: is a cleft palate; is a Congenital Microtia; is a Hearing Loss
